TTT Hsp90 cochaperone complex
Canis lupus familiaris, Gene Ontology annotations

A Hsp90 cochaperone complex acting as an adapter between Hps90 and its substrates, members of the PIKK kinase family.

Identifier: GO:0110078
Synonyms: Tel2-Tti1-Tti2; TELO2-TTI1-TTI2; Triple T complex; TTT complex
Parent terms: is a protein-containing complex
Aspect: cellular component
Evidence codes: IBA biological aspect of ancestor; IEA electronic annotation

Genes annotated directly (3):
- TELO2 (telomere maintenance 2): part of, IEA
- TTI1 (TELO2 interacting protein 1): part of, IEA
- TTI2 (TELO2 interacting protein 2): part of, IEA; IBA
